PMC10202647-cvad010 Supplementary data.pdf-7-ZSCAN1 ZSCAN1
Homo sapiens, Enrichr library Rummagene transcription factors

Study: PMC10202647
Set type: gene sets mined from supplementary tables of open-access papers
Resource: https://rummagene.com/

Genes (10):
- A2M (alpha-2-macroglobulin)
- MNS1 (meiosis specific nuclear structural 1)
- NQO1 (NAD(P)H quinone dehydrogenase 1)
- PIP5K1A (phosphatidylinositol-4-phosphate 5-kinase type 1 alpha)
- RNF115 (ring finger protein 115)
- SPRY2 (sprouty RTK signaling antagonist 2)
- TINAGL1 (tubulointerstitial nephritis antigen like 1)
- TSEN15 (tRNA splicing endonuclease subunit 15)
- TUFT1 (tuftelin 1)
- VPS72 (vacuolar protein sorting 72 homolog)
